preantral ovarian follicle growth
Macaca mulatta, Gene Ontology annotations

Increase in size of follicles surrounded by two or more layers of granulosa cells up to the onset of antrum formation.

Identifier: GO:0001546
Parent terms: is a ovulation cycle process; is a developmental growth; part of ovarian follicle development; part of multi-layer follicle stage
Aspect: biological process
Evidence codes: IEA electronic annotation

Genes annotated directly (1):
- ZNF830 (zinc finger protein 830): involved in, IEA
